Organism: Homo sapiens
Source: ChEA3 tissue library, pancreas
Content: genes co-expressed with the factor in samples of this tissue

Co-expressed genes (300):
MAZ, TRIM28, C19orf47, SART1, EPN1, HSPBP1, PPP6R1, KLF16, DDX54, RBM42, ZNF628, NCLN, SLC25A10, U2AF2, CCDC137, ZNF865, ZNF598, ZNF768, SCAF1, ARHGDIA, ATAD3A, DAZAP1, CPTP, VPS37B, SAMD1,
RPUSD1, PAK4, SMPD4, PHRF1, SF3A2, TOMM40, UBE2M, AKT1S1, RAVER1, STRN4, CENPB, CNOT3, RPS6KA4, DVL1, SLC25A22, MBD3, SRRT, FBRS, ZNF579, NCAPH2, PEX10, LMNA, TBC1D10B, SNX8, NUP62,
TBL3, NFKBIB, SEPTIN9, MAP7D1, PUS1, CTU1, B4GALT2, CEP131, NELFB, DHX37, ESRRA, PXN, PKMYT1, BOP1, AXIN1, WDR62, REXO1, ERF, MAP3K11, XAB2, SETD1A, PTBP1, STK11, KCTD5, PELP1,
CDAN1, POLD1, FIZ1, ZNF213, ISOC2, WIZ, PAQR4, NACC1, ZNF205, THOP1, KIAA2013, RNF126, ZBTB45, CLUH, RNH1, BRME1, SH3GL1, GRWD1, CBX4, SGTA, MUS81, IRAK1, ADRM1, TEDC1, ATAD3B,
TRMT61A, NOC2L, PPAN, CNTROB, SHB, CHERP, SLC10A3, TIMM44, SLC66A2, PEX14, SCRIB, ZNF574, SLC4A2, E2F1, ALDH16A1, SARS2, KHSRP, LRWD1, HSF1, NSUN5, EIF3B, CLN6, TCOF1, DYRK1B, NOC4L,
GNA11, GIPC1, OVOL3, DOHH, RALY, FAAP100, MYBBP1A, PHLDA2, TMUB1, AKT1, EMD, FOXK2, ORAI1, NR1H2, RANGAP1, BRAT1, HNRNPL, MAP3K14, TRAF7, TRIM47, CHAF1A, SDF4, PWWP2B, TONSL, SPNS1,
LRRC45, GPS1, PKP3, IKBKG, ZNF282, MBOAT7, HOXC11, AP2A1, CSNK1G2, NXN, DCAF15, PIM3, GAS2L1, MRGBP, TLNRD1, DNAAF5, POLR1G, DHX34, FHL2, ZBTB42, SLC2A4RG, ZMYND19, KMT2B, NECAB3, ZNF444,
MIIP, AP5B1, PTDSS2, MCM5, MAP3K10, SPATS2L, WDR24, MYADM, CGAS, PPP5C, BICRA, REPIN1, SIX5, TEDC2, SF3B4, NPLOC4, MEN1, THAP4, PRR12, RHOG, LRFN4, LEMD2, DUS1L, ALDOA, TRIM65,
SKI, DPP9, DGKZ, ARHGAP39, SCYL1, ZNF777, CACTIN, TRAF2, HPCAL1, TPRN, SPINDOC, ACTN4, POLRMT, ATF5, UNKL, ZFP41, C11orf68, CCDC9, VARS1, PIF1, HOXC6, CITED4, TACC3, RRP1, YDJC,
GTSE1, AGAP3, RUVBL2, BRD9, C1QTNF12, GATD1, IMPDH1, SFN, CDK11B, LETM1, PLCB3, ZYX, GET4, SAMD10, ZNF668, RHPN2, ELL, MTG2, FLYWCH1, ZGPAT, GGN, EHD1, SLC16A3, CHMP1A, KREMEN2,
MAP1S, MEPCE, PRICKLE3, PRR22, YIF1B, BCL9L, DDX11, PPRC1, MTA1, METRNL, AC112497.1, YBX2, CCHCR1, RNF40, NADK, PIDD1, MYO1C, MEX3D, TRABD, HNRNPAB, INHBB, SIRT7, MED25, PRR7, FZR1,
PRKCSH, GTF2F1, SACK1H, GPR137, FBXL6, SAPCD2, SUPT5H, PPP1R9B, RRS1, CTDSP1, LMNB2, ZNF837, TMEM278, HGS, LMTK3, RP13-608F4.5, BAIAP2, CYB5R2, GMEB2, RPTOR, DDX39A, LIMK1, TRIM11, AP3D1, CIC

Transcription factor: ZNF787 (zinc finger protein 787)
